Organism: Homo sapiens
Source: xCell

Signature 1 from BLUEPRINT (30):
AAK1, CBY1, CCR7, CD27, CD8A, CD8B, CD96, CEPT1, CIAPIN1, CRTAM, DIDO1, DSC1, IFT38, IL16, MMP19, MSL3, MTRF1, NFKB1, NPAT, PCNT, PFN2, POP5, PRMT2, PURA, RAPGEF6,
RBM34, RING1, TRAF3IP3, TSPAN32, YLPM1

Signature 2 from BLUEPRINT (52):
DPP8, YLPM1, DIDO1, TRAF3IP3, DSC1, WDR82, AAK1, ZNF200, CRTAM, PURA, NDFIP1, NKRF, CBY1, S100B, CA6, IL16, POP5, NFKB1, CD96, PLXDC1, RAPGEF6, BTN2A1, CCR7, PRMT2, TMEM41B,
FKTN, CTSW, CD7, MMP19, RING1, UTP20, PFN2, IFT38, NPAT, UBQLN2, ENTR1, CEPT1, RBM34, CIAPIN1, MSL3, TSPAN32, PCNT, NDUFS2, CD8B, GGNBP2, MTRF1, POLR3E, CD8A, MYOM1, CCDC25,
COG2, CD27

Signature 3 from BLUEPRINT (21):
ARHGEF1, CA6, CCR7, CD27, CD7, CD8A, CD8B, CIAPIN1, CRTAM, CTSW, DSC1, IFT38, MSL3, MTRF1, MYOM1, NAA16, NDFIP1, PCNT, PFN2, POP5, TRAF3IP3

Signature 1 from FANTOM (52):
- AAK1 (AP2 associated kinase 1)
- BTN2A1 (butyrophilin subfamily 2 member A1)
- CA6 (carbonic anhydrase 6)
- CBY1 (chibby 1, beta catenin antagonist)
- CCDC25 (coiled-coil domain containing 25)
- CCR7 (C-C motif chemokine receptor 7)
- CD27 (CD27 molecule)
- CD7 (CD7 molecule)
- CD8A (CD8 subunit alpha)
- CD8B (CD8 subunit beta)
- CD96 (CD96 molecule)
- CEPT1 (choline/ethanolamine phosphotransferase 1)
- CIAPIN1 (cytokine induced apoptosis inhibitor 1)
- COG2 (component of oligomeric golgi complex 2)
- CRTAM (cytotoxic and regulatory T cell molecule)
- CTSW (cathepsin W)
- DIDO1 (death inducer-obliterator 1)
- DPP8 (dipeptidyl peptidase 8)
- DSC1 (desmocollin 1)
- ENTR1 (endosome associated trafficking regulator 1)
- FKTN (fukutin)
- GGNBP2 (gametogenetin binding protein 2)
- IFT38 (intraflagellar transport 38)
- IL16 (interleukin 16)
- MMP19 (matrix metallopeptidase 19)
- MSL3 (MSL complex subunit 3)
- MTRF1 (mitochondrial translation release factor 1)
- MYOM1 (myomesin 1)
- NDFIP1 (Nedd4 family interacting protein 1)
- NDUFS2 (NADH:ubiquinone oxidoreductase core subunit S2)
- NFKB1 (nuclear factor kappa B subunit 1)
- NKRF (NFKB repressing factor)
- NPAT (nuclear protein, coactivator of histone transcription)
- PCNT (pericentrin)
- PFN2 (profilin 2)
- PLXDC1 (plexin domain containing 1)
- POLR3E (RNA polymerase III subunit E)
- POP5 (POP5 ribonuclease P/MRP subunit)
- PRMT2 (protein arginine methyltransferase 2)
- PURA (purine rich element binding protein A)
- RAPGEF6 (Rap guanine nucleotide exchange factor 6)
- RBM34 (RNA binding motif protein 34)
- RING1 (ring finger protein 1)
- S100B (S100 calcium binding protein B)
- TMEM41B (transmembrane protein 41B)
- TRAF3IP3 (TRAF3 interacting protein 3)
- TSPAN32 (tetraspanin 32)
- UBQLN2 (ubiquilin 2)
- UTP20 (UTP20 small subunit processome component)
- WDR82 (WD repeat domain 82)
- YLPM1 (YLP motif containing 1)
- ZNF200 (zinc finger protein 200)

Signature 2 from FANTOM (12):
- ZNF611 (zinc finger protein 611)
- TSPAN32 (tetraspanin 32)
- GIMAP4 (GTPase, IMAP family member 4)
- CD8A (CD8 subunit alpha)
- SLC1A7 (solute carrier family 1 member 7)
- CRTAM (cytotoxic and regulatory T cell molecule)
- CD8B (CD8 subunit beta)
- NPRL2 (NPR2 like, GATOR1 complex subunit)
- CASP8 (caspase 8)
- PTGDR (prostaglandin D2 receptor)
- KLRG1 (killer cell lectin like receptor G1)
- GZMK (granzyme K)

Signature 3 from FANTOM (40):
- APBB1 (amyloid beta precursor protein binding family B member 1)
- CA6 (carbonic anhydrase 6)
- CD8A (CD8 subunit alpha)
- CD8B (CD8 subunit beta)
- CD96 (CD96 molecule)
- CRTAM (cytotoxic and regulatory T cell molecule)
- DHX15 (DEAH-box helicase 15)
- DSC1 (desmocollin 1)
- FNBP4 (formin binding protein 4)
- GGNBP2 (gametogenetin binding protein 2)
- GJC2 (gap junction protein gamma 2)
- GZMM (granzyme M)
- HNRNPA0 (heterogeneous nuclear ribonucleoprotein A0)
- HNRNPL (heterogeneous nuclear ribonucleoprotein L)
- KLHL3 (kelch like family member 3)
- KRT2 (keratin 2)
- LSM14A (LSM14A mRNA processing body assembly factor)
- LY9 (lymphocyte antigen 9)
- MED17 (mediator complex subunit 17)
- NDFIP1 (Nedd4 family interacting protein 1)
- PCNT (pericentrin)
- PLCG1 (phospholipase C gamma 1)
- PLXDC1 (plexin domain containing 1)
- PRL (prolactin)
- PRMT2 (protein arginine methyltransferase 2)
- PRP4K (pre-mRNA processing factor kinase PRP4K)
- PSD (pleckstrin and Sec7 domain containing)
- RASA2 (RAS p21 protein activator 2)
- RBL2 (RB transcriptional corepressor like 2)
- RPL37A (ribosomal protein L37a)
- S100B (S100 calcium binding protein B)
- SFPQ (splicing factor proline and glutamine rich)
- SHANK1 (SH3 and multiple ankyrin repeat domains 1)
- SSTR3 (somatostatin receptor 3)
- TTN (titin)
- USP47 (ubiquitin specific peptidase 47)
- ZBTB11 (zinc finger and BTB domain containing 11)
- ZC3HAV1 (zinc finger CCCH-type containing, antiviral 1)
- ZNF154 (zinc finger protein 154)
- ZNF639 (zinc finger protein 639)

Signature 1 from HPCA (11):
CD8A, CD8B, DPP8, FTO, GZMK, IRF3, KLRG1, LY9, SDAD1, TBCC, TSPAN32

Signature 2 from HPCA (22):
- CD160 (CD160 molecule)
- CD3D (CD3 delta subunit of T-cell receptor complex)
- CD8A (CD8 subunit alpha)
- CD8B (CD8 subunit beta)
- COG2 (component of oligomeric golgi complex 2)
- COPZ1 (coat protein complex I subunit zeta 1)
- DPP8 (dipeptidyl peptidase 8)
- DSC1 (desmocollin 1)
- EML3 (EMAP like 3)
- FTO (FTO alpha-ketoglutarate dependent dioxygenase)
- GZMK (granzyme K)
- INTS15 (integrator complex subunit 15)
- IRF3 (interferon regulatory factor 3)
- KLRG1 (killer cell lectin like receptor G1)
- LY9 (lymphocyte antigen 9)
- MKRN2 (makorin ring finger protein 2)
- PCNT (pericentrin)
- RNF113A (ring finger protein 113A)
- SDAD1 (SDA1 domain containing 1)
- TBCC (tubulin folding cofactor C)
- TSPAN32 (tetraspanin 32)
- UBE2Q1 (ubiquitin conjugating enzyme E2 Q1)

Signature 3 from HPCA (25):
- CD160 (CD160 molecule)
- CD27 (CD27 molecule)
- CD8A (CD8 subunit alpha)
- CD8B (CD8 subunit beta)
- CTSW (cathepsin W)
- CX3CR1 (C-X3-C motif chemokine receptor 1)
- DNAJB1 (DnaJ heat shock protein family (Hsp40) member B1)
- EEF1D (eukaryotic translation elongation factor 1 delta)
- FBXW4 (F-box and WD repeat domain containing 4)
- GZMH (granzyme H)
- GZMK (granzyme K)
- IPCEF1 (interaction protein for cytohesin exchange factors 1)
- KLRB1 (killer cell lectin like receptor B1)
- KLRG1 (killer cell lectin like receptor G1)
- LAIR2 (leukocyte associated immunoglobulin like receptor 2)
- LY9 (lymphocyte antigen 9)
- NAA16 (N-alpha-acetyltransferase 16, NatA auxiliary subunit)
- PTGDR (prostaglandin D2 receptor)
- PTPN4 (protein tyrosine phosphatase non-receptor type 4)
- RBL2 (RB transcriptional corepressor like 2)
- RETREG3 (reticulophagy regulator family member 3)
- RWDD3 (RWD domain containing 3)
- SIRPG (signal regulatory protein gamma)
- TOMM7 (translocase of outer mitochondrial membrane 7)
- TSPAN32 (tetraspanin 32)

Signature 1 from IRIS (10):
- CD96 (CD96 molecule)
- DSC1 (desmocollin 1)
- PLCG1 (phospholipase C gamma 1)
- RBL2 (RB transcriptional corepressor like 2)
- SSTR3 (somatostatin receptor 3)
- CD8A (CD8 subunit alpha)
- PLXDC1 (plexin domain containing 1)
- CD8B (CD8 subunit beta)
- PCNT (pericentrin)
- PSD (pleckstrin and Sec7 domain containing)

Signature 2 from IRIS (9):
CD8A, CD8B, DSC1, MTRF1, MMP19, CRTAM, MYOM1, CIAPIN1, CD27

Signature 3 from IRIS (17):
CBY1, CD27, CD8A, CD8B, CIAPIN1, COG2, CRTAM, DSC1, GGNBP2, MMP19, MTRF1, MYOM1, NFKB1, NKRF, PCNT, RING1, WASHC3

Signature 1 from NOVERSHTERN (30):
- KRT2 (keratin 2)
- TTN (titin)
- SSTR3 (somatostatin receptor 3)
- SHANK1 (SH3 and multiple ankyrin repeat domains 1)
- PLXDC1 (plexin domain containing 1)
- CRTAM (cytotoxic and regulatory T cell molecule)
- ZBTB11 (zinc finger and BTB domain containing 11)
- ZC3HAV1 (zinc finger CCCH-type containing, antiviral 1)
- HNRNPA0 (heterogeneous nuclear ribonucleoprotein A0)
- PRMT2 (protein arginine methyltransferase 2)
- RPL37A (ribosomal protein L37a)
- DSC1 (desmocollin 1)
- FNBP4 (formin binding protein 4)
- CA6 (carbonic anhydrase 6)
- RASA2 (RAS p21 protein activator 2)
- RBL2 (RB transcriptional corepressor like 2)
- NDFIP1 (Nedd4 family interacting protein 1)
- CD8B (CD8 subunit beta)
- PSD (pleckstrin and Sec7 domain containing)
- CD8A (CD8 subunit alpha)
- LY9 (lymphocyte antigen 9)
- CD96 (CD96 molecule)
- USP47 (ubiquitin specific peptidase 47)
- PLCG1 (phospholipase C gamma 1)
- GGNBP2 (gametogenetin binding protein 2)
- S100B (S100 calcium binding protein B)
- DHX15 (DEAH-box helicase 15)
- PCNT (pericentrin)
- PRL (prolactin)
- ZNF154 (zinc finger protein 154)

Signature 2 from NOVERSHTERN (11):
CD8A, CD8B, LY9, SDAD1, IRF3, DPP8, GZMK, FTO, TBCC, TSPAN32, KLRG1

Signature 3 from NOVERSHTERN (40):
- APBB1 (amyloid beta precursor protein binding family B member 1)
- CA6 (carbonic anhydrase 6)
- CD8A (CD8 subunit alpha)
- CD8B (CD8 subunit beta)
- CD96 (CD96 molecule)
- CRTAM (cytotoxic and regulatory T cell molecule)
- DHX15 (DEAH-box helicase 15)
- DSC1 (desmocollin 1)
- FNBP4 (formin binding protein 4)
- GGNBP2 (gametogenetin binding protein 2)
- GJC2 (gap junction protein gamma 2)
- GZMM (granzyme M)
- HNRNPA0 (heterogeneous nuclear ribonucleoprotein A0)
- HNRNPL (heterogeneous nuclear ribonucleoprotein L)
- KLHL3 (kelch like family member 3)
- KRT2 (keratin 2)
- LSM14A (LSM14A mRNA processing body assembly factor)
- LY9 (lymphocyte antigen 9)
- MED17 (mediator complex subunit 17)
- NDFIP1 (Nedd4 family interacting protein 1)
- PCNT (pericentrin)
- PLCG1 (phospholipase C gamma 1)
- PLXDC1 (plexin domain containing 1)
- PRL (prolactin)
- PRMT2 (protein arginine methyltransferase 2)
- PRP4K (pre-mRNA processing factor kinase PRP4K)
- PSD (pleckstrin and Sec7 domain containing)
- RASA2 (RAS p21 protein activator 2)
- RBL2 (RB transcriptional corepressor like 2)
- RPL37A (ribosomal protein L37a)
- S100B (S100 calcium binding protein B)
- SFPQ (splicing factor proline and glutamine rich)
- SHANK1 (SH3 and multiple ankyrin repeat domains 1)
- SSTR3 (somatostatin receptor 3)
- TTN (titin)
- USP47 (ubiquitin specific peptidase 47)
- ZBTB11 (zinc finger and BTB domain containing 11)
- ZC3HAV1 (zinc finger CCCH-type containing, antiviral 1)
- ZNF154 (zinc finger protein 154)
- ZNF639 (zinc finger protein 639)

Cell type: CD8+ T-cells
